# cellular response to interferon-beta

Organism: Homo sapiens
Source: Harmonizome dataset GO Biological Process Annotations 2025
Set type: biological process
Association: gene-biological process associations from curated gene annotations
Measurement: association by literature curation

Any process that results in a change in state or activity of a cell (in terms of movement, secretion, enzyme production, gene expression, etc.) as a result of an interferon-beta stimulus. Interferon-beta is a type I interferon. (Gene Ontology, GO_0035458)

Genes (23):
- ACOD1 (aconitate decarboxylase 1)
- AIM2 (absent in melanoma 2)
- CALM1 (calmodulin 1)
- CAMK2A (calcium/calmodulin dependent protein kinase II alpha)
- CDC34 (cell division cycle 34, ubiquitin conjugating enzyme)
- HTRA2 (HtrA serine peptidase 2)
- IFI16 (interferon gamma inducible protein 16)
- IFITM2 (interferon induced transmembrane protein 2)
- IFNAR1 (interferon alpha and beta receptor subunit 1)
- IFNAR2 (interferon alpha and beta receptor subunit 2)
- IFNB1 (interferon beta 1)
- IRF1 (interferon regulatory factor 1)
- IRGM (immunity related GTPase M)
- MNDA (myeloid cell nuclear differentiation antigen)
- NDUFA13 (NADH:ubiquinone oxidoreductase subunit A13)
- OAS1 (2'-5'-oligoadenylate synthetase 1)
- PNPT1 (polyribonucleotide nucleotidyltransferase 1)
- PYDC5 (pyrin domain containing 5)
- PYHIN1 (pyrin and HIN domain family member 1)
- STAT1 (signal transducer and activator of transcription 1)
- TRIM6-TRIM34 (TRIM6-TRIM34 readthrough)
- UBE2G2 (ubiquitin conjugating enzyme E2 G2)
- UBE2K (ubiquitin conjugating enzyme E2 K)

Link: http://amigo.geneontology.org/amigo/term/GO:0035458
